syndromic X-linked intellectual disability Najm type
Homo sapiens, Rat Genome Database disease ontology annotations

A syndromic X-linked intellectual disability characterized by severe intellectual disability, microcephaly with pontine and cerebellar hypoplasia that has material basis in heterozygous mutation or deletion in the CASK gene on chromosome Xp11.

Identifier: DOID:0060807
Synonyms: intellectual developmental disorder and microcephaly with pontine and cerebellar hypoplasia; Mental Retardation and Microcephaly with Pontine and Cerebellar Hypoplasia; MICPCH; MICPCH syndrome; MRXSNA; syndromic X-linked mental retardation, Najm type
Parent terms: is a syndromic X-linked intellectual disability; is a microcephaly
Evidence codes: EXP inferred from experiment; IAGP association of genotype and phenotype

Genes annotated directly (1):
- CASK (calcium/calmodulin dependent serine protein kinase): EXP from CTD; IAGP from ClinVar; IAGP from OMIM; 19 more
